# RORA_2

Organism: Homo sapiens
Source: Harmonizome dataset MotifMap Predicted Transcription Factor Targets
Set type: transcription factor
Association: target gene-transcription factor associations predicted using known transcription factor binding site motifs
Measurement: association by computational motif search

Genes (45):
- ATP1B2 (ATPase Na+/K+ transporting subunit beta 2)
- CA11 (carbonic anhydrase 11 (inactive))
- CFAP54 (cilia and flagella associated protein 54)
- CNTN6 (contactin 6)
- DTNA (dystrobrevin alpha)
- EPHA3 (EPH receptor A3)
- FRY (FRY microtubule binding protein)
- HDAC9 (histone deacetylase 9)
- IKZF4 (IKAROS family zinc finger 4)
- IL23R (interleukin 23 receptor)
- KATNBL1 (katanin regulatory subunit B1 like 1)
- KCTD15 (potassium channel tetramerization domain containing 15)
- KIF5C (kinesin family member 5C)
- LOC100130264
- MBTD1 (mbt domain containing 1)
- MIR3661 (microRNA 3661)
- MIR4729 (microRNA 4729)
- MIR9-1 (microRNA 9-1)
- MKNK1 (MAPK interacting serine/threonine kinase 1)
- MLLT3 (MLLT3 super elongation complex subunit)
- MYO16 (myosin XVI)
- MYO1B (myosin IB)
- NNMT (nicotinamide N-methyltransferase)
- NPAS2 (neuronal PAS domain protein 2)
- PAK3 (p21 (RAC1) activated kinase 3)
- PAK6 (p21 (RAC1) activated kinase 6)
- PCBP3 (poly(rC) binding protein 3)
- PCSK6 (proprotein convertase subtilisin/kexin type 6)
- RARA (retinoic acid receptor alpha)
- RD3L (RD3 like)
- RNF144B (ring finger protein 144B)
- RNF152 (ring finger protein 152)
- SASH3 (SAM and SH3 domain containing 3)
- SERGEF (secretion regulating guanine nucleotide exchange factor)
- SLC18A2 (solute carrier family 18 member A2)
- SLC43A2 (solute carrier family 43 member 2)
- SMARCAD1 (SNF2 related chromatin remodeling ATPase with DExD box 1)
- SRGAP2 (SLIT-ROBO Rho GTPase activating protein 2)
- TAFA1 (TAFA chemokine like family member 1)
- TBX5 (T-box transcription factor 5)
- WSB2 (WD repeat and SOCS box containing 2)
- ZBTB7B (zinc finger and BTB domain containing 7B)
- ZFP36L1 (ZFP36 like 1 zinc finger CCCH-type)
- ZNF292 (zinc finger protein 292)
- ZRANB3 (zinc finger RANBP2-type containing 3)
